Organism: Homo sapiens
Source: Harmonizome dataset InterPro Predicted Protein Domain Annotations
Set type: protein domain
Association: protein-protein domain associations by sequence similarity to domain signatures
Measurement: association by computational motif search

Genes (19):
- AZGP1 (alpha-2-glycoprotein 1, zinc-binding)
- CD1A (CD1a molecule)
- FCGRT (Fc gamma receptor and transporter)
- HFE (homeostatic iron regulator)
- HLA-A (major histocompatibility complex, class I, A)
- HLA-B (major histocompatibility complex, class I, B)
- HLA-C (major histocompatibility complex, class I, C)
- HLA-E (major histocompatibility complex, class I, E)
- HLA-F (major histocompatibility complex, class I, F)
- HLA-G (major histocompatibility complex, class I, G)
- MICA (MHC class I polypeptide-related sequence A)
- MICB (MHC class I polypeptide-related sequence B)
- MR1 (major histocompatibility complex, class I-related)
- PROCR (protein C receptor)
- RAET1G (retinoic acid early transcript 1G)
- RAET1L (retinoic acid early transcript 1L)
- ULBP1 (UL16 binding protein 1)
- ULBP2 (UL16 binding protein 2)
- ULBP3 (UL16 binding protein 3)

Gene list: MHC class I alpha chain, alpha1 alpha2 domains
Link: https://www.ebi.ac.uk/interpro/entry/IPR001039
